# Cardioembolism (High-Risk/Medium-Risk)

Organism: Homo sapiens
Source: Harmonizome dataset DisGeNET Gene-Disease Associations
Set type: disease
Association: gene-disease associations curated from genetic association studies
Measurement: genetic association by data aggregation from genome-wide association and other genetic association studies

Genes (14):
- CCR5 (C-C motif chemokine receptor 5)
- CYP2C19 (cytochrome P450 family 2 subfamily C member 19)
- GLA (galactosidase alpha)
- IL1A (interleukin 1 alpha)
- IL6 (interleukin 6)
- KL (klotho)
- MTHFR (methylenetetrahydrofolate reductase)
- NPPA (natriuretic peptide A)
- PDE4D (phosphodiesterase 4D)
- PLA2G7 (phospholipase A2 group VII)
- PLAT (plasminogen activator, tissue type)
- SLC4A1 (solute carrier family 4 member 1 (Diego blood group))
- SPP1 (secreted phosphoprotein 1)
- VWF (von Willebrand factor)

Link: https://www.disgenet.org/browser/0/1/0/C4699508
